Interleukin 7 receptor alpha (IL7R)
Therapeutic Target Database, clinical trial target

Gene: IL7R
Synonyms: Interleukin-7 receptor subunit alpha; IL-7RA; IL-7R-alpha; IL-7R subunit alpha; IL-7R alpha chain; IL-7 receptor subunit alpha; CDw127; CD127 antigen; CD127
Class: Cytokine receptor
Function: Acts as a receptor for thymic stromal lymphopoietin (TSLP). Receptor for interleukin-7.

Drugs by highest clinical status
Phase 2: ADX-914; CYT 99007 (binder)
Phase 1: PF-06342674 (antagonist)
